Organism: Xenopus tropicalis
Source: Alliance of Genome Resources disease annotations
Evidence codes: IEA electronic annotation

Associated genes (1):
- aldob (aldolase, fructose-bisphosphate B): implicated via orthology, IEA based on ALDOB (Hsa)

Disease: hereditary fructose intolerance syndrome
A carbohydrate metabolic disorder characterized by recurrent vomiting, abdominal pain, and hypoglycemia that may be fatal after introduction of fructose or sucrose to the diet that has material basis in homozygous or compound heterozygous mutation in the aldolase B gene (ALDOB) on chromosome 9q31.
Identifier: DOID:9869
Synonyms: ALDOB deficiencies; ALDOB Deficiency; ALDOB-RELATED CONDITION; aldolase B deficiencies; Aldolase B Deficiency; fructosaemia
Parent terms: is a syndrome; is a Fructose Metabolism, Inborn Errors
